# PRC2 methylates histones and DNA

Organism: Homo sapiens
Source: Harmonizome dataset Reactome Pathways 2014
Set type: pathway

Genes (40):
- AEBP2 (AE binding protein 2)
- H2BC4 (H2B clustered histone 4)
- H2BC12 (H2B clustered histone 12)
- H2BC14 (H2B clustered histone 14)
- H2AX (H2A.X variant histone)
- DNMT3A (DNA methyltransferase 3 alpha)
- H3C15 (H3 clustered histone 15)
- H2AC6 (H2A clustered histone 6)
- H2BC21 (H2B clustered histone 21)
- DNMT1 (DNA methyltransferase 1)
- H2AC20 (H2A clustered histone 20)
- PHF1 (PHD finger protein 1)
- H2BC5 (H2B clustered histone 5)
- H2BC15 (H2B clustered histone 15)
- JARID2 (jumonji and AT-rich interaction domain containing 2)
- MTF2 (metal response element binding transcription factor 2)
- H2BC3 (H2B clustered histone 3)
- RBBP4 (RB binding protein 4, chromatin remodeling factor)
- H2AC18 (H2A clustered histone 18)
- H2BC9 (H2B clustered histone 9)
- SUZ12 (SUZ12 polycomb repressive complex 2 subunit)
- H4C1 (H4 clustered histone 1)
- PHF19 (PHD finger protein 19)
- H2BC13 (H2B clustered histone 13)
- H2BC1 (H2B clustered histone 1)
- H2AZ1 (H2A.Z variant histone 1)
- H3C1 (H3 clustered histone 1)
- H2BC26 (H2B clustered histone 26)
- H2AB1 (H2A.B variant histone 1)
- H2BC11 (H2B clustered histone 11)
- H2AC4 (H2A clustered histone 4)
- EED (embryonic ectoderm development)
- H2AC14 (H2A clustered histone 14)
- H2BC12L (H2B clustered histone 12 like)
- H2BC17 (H2B clustered histone 17)
- RBBP7 (RB binding protein 7, chromatin remodeling factor)
- H3-3A (H3.3 histone A)
- DNMT3B (DNA methyltransferase 3 beta)
- EZH2 (enhancer of zeste 2 polycomb repressive complex 2 subunit)
- H2AC7 (H2A clustered histone 7)

Link: http://www.reactome.org/PathwayBrowser/#/R-HSA-212300
